# TAF1A

Organism: Homo sapiens
Source: Enrichr library BioPlex 2017
Set type: proteins that physically interact with the named protein or belong to its complex
Resource: http://bioplex.hms.harvard.edu/

Genes (10):
TRIM44 RPL37A RBM34 EAF1 MECP2 TAF1D RPL30 TAF1B RPL14 ZNF512
